GO term: filopodium tip
Species: Rattus norvegicus
Database: Gene Ontology annotations
Description: The end of a filopodium distal to the body of the cell.
Identifier: GO:0032433
Parent terms: is a cellular anatomical structure; part of filopodium
Aspect: cellular component
Evidence codes: IBA biological aspect of ancestor; IDA direct assay; IEA electronic annotation; ISO sequence orthology; ISS sequence or structural similarity

Genes annotated directly (10):
- Abitram (actin binding transcription modulator): is active in, IBA | located in, IEA; ISO
- Cib1 (calcium and integrin binding 1): located in, ISS; IEA; ISO
- Cyfip1 (cytoplasmic FMR1 interacting protein 1): located in, IDA PMID:16260607
- Fmr1 (fragile X messenger ribonucleoprotein 1): located in, ISS; IEA; ISO
- Morn4 (MORN repeat containing 4): located in, ISS; IEA; ISO
- Myo10 (myosin X): located in, ISS; IEA
- Myo3a (myosin IIIA): is active in, IBA | located in, IEA; ISO
- Myo3b (myosin IIIB): is active in, IBA | located in, IEA; ISO
- Nlgn1 (neuroligin 1): located in, IDA PMID:19450252 | part of, IDA PMID:19450252
- Osbpl3 (oxysterol binding protein-like 3): located in, IEA

Genes annotated directly: located in, ISO (6):
Abi1, Abi2, Ap2a1, Myo5a, Myo9b, Ube2k

Genes annotated directly: located in, IEA; ISO (4):
Ephb1, Fzd3, Ttyh1, Vil1
